Set: Lung V2 (HLCA)-ann Finest level-Non Classical Monocytes
Species: Homo sapiens
Database: Enrichr library Azimuth 2023
Set type: marker genes of a cell type
Resource: https://azimuth.hubmapconsortium.org/

Genes (9):
- AIF1 (allograft inflammatory factor 1)
- CORO1A (coronin 1A)
- COTL1 (coactosin like F-actin binding protein 1)
- CTSS (cathepsin S)
- FCER1G (Fc epsilon receptor Ig)
- FCGR3A (Fc gamma receptor IIIa)
- FCN1 (ficolin 1)
- LAPTM5 (lysosomal protein transmembrane 5)
- LST1 (leukocyte specific transcript 1)
